NR1D1 (nuclear receptor subfamily 1 group D member 1)
Homo sapiens, ChEA3 tissue library, ovary

Content: genes co-expressed with the factor in samples of this tissue

Co-expressed genes (300):
C2CD2, MSMO1, SCD, PROK1, LDLR, RHBDD2, CYP51A1, STAR, GAPDHP74, CCKBR, ALAD, CYP11A1, CCDC69, RHOU, ACP3, C11orf96, LRRC8A, ITPR1, HDC, SMARCA1, CUL4B, SCARB1, MBOAT4, AOC3, MRO,
PTGES, RP11-815D16.1, ADAMTS9, PPM1L, HSD11B1, RPL17P46, NKAIN1, CMAS, MGARP, HMGCS1, CYP2AB1P, THBS4, INHA, USP13, SLC47A1, MMD, RAB11FIP3, ALDH3A2, KIF13B, LCN9, PTGS2, SLC6A6, HSD3BP1, TMEM37, PRKX,
NTS, CLCN6, RP11-1113L8.2, VCF1, ELOVL5, DHCR24, NUDT16, SPHKAP, TMEM229A, DUOX2, MRAP, ECE1, AMOTL1, ACSL4, APPL2, HSPG2, ZCCHC14, HSD3B2, LPCAT3, HMGCR, KLHL4, CHST3, SORBS2, STOM, CYP51A1P2,
KLF7, CRISPLD2, RAPGEF4, ZEB2, PTCHD3P1, PLXNB3, PORCN, PCNX1, TBL1X, GNA12, ZFAND5, RP11-764I5.1, DPYSL3, SETDB2, DUSP5P1, TMEM164, PLA2G4A, ANKRD22, MAP3K5, SH3BP5, ACSS3, TAB3, FOXO1, SMIM3, CST2,
FRMD8, FHIP1B, TGM4, SERINC3, GATA6, DCAF12L2, NAXD, CYRIA, ST3GAL4, ABHD5, RPS16P9, AADAC, MOCOS, PTPRN, FKBP11, RP11-1035H13.3, ZNF275, SH3BGRL3, FUT4, ZDHHC9, TMEM150C, FAM117B, KLF6, FHOD3, SCDP1,
AP000436.4, GREB1, TBC1D9B, ADPRH, PRRG1, EGR1, ADORA2BP1, PRKAR2B, BNIP3L, CYP51A1P1, LCT, WASF1, ZNF189, RP11-61L23.2, AQP2, MDFIC, CTB-50E14.5, SLC46A3, NR5A2, OCRL, GATA4, SDK1, FKBP5, MPP1, NOBOX,
AC013461.1, RUNX2, SUN2, LAMTOR5, SEPTIN6, JCAD, ACTG1P19, PEG3, TNFSF11, PGA5, GLDN, FGFBP2, DHCR7, IDI1, FOS, RPL7P19, AC017079.4, ELK1, LDHAP4, RP11-40H20.5, BBS12, LSS, HIF1A, RP11-12D5.2, RP11-49I11.3,
RP11-544M22.13, RP11-73B8.1, HILPDA, ZFP36, TCAF1, TMEM94, TRPC3, SAT1, RP11-134K1.2, CCDC85A, PLAAT5, RNF14, BTF3P4, KL, TCAF1P1, RGL1, RPL21P12, AC097523.1, DEDD, TCAF2P1, CYMP, NR5A1, TRIM35, PANX1, RASD1,
DUOXA2, CTC-260F20.3, ELOBP1, BCL9L, GLI3, ARMCX3, UBA1, CELA2B, SIMC1, TSC22D3, IRAK3, WIPF3, RP11-613M10.8, CITED2, FNDC4, EDEM1, CTA-242H14.1, RP11-266L9.6, GRAMD1A, SNRPEP2, GRAMD1B, CPM, HSPA5, RNASEK-C17orf49, MYL12BP2,
NSDHL, RP11-553E24.1, RPL17-C18orf32, CDK19, HERC2P2, B4GALT1, TOM1L2, SV2A, AL590763.16, TRBJ1-6, IL6ST, PCSK6, RP11-3B12.4, RP11-155G14.5, TFE3, RPL34P23, FLRT2, WDR44, RTL9, NT5C1A, FTLP2, ANKRD37, CDC14B, CHST7, S100A3,
ATP1A1, ADGRF4, GSE1, RP11-190C22.1, CD99, DEFB4A, KIAA1958, LDHAP1, AC025750.7, UGP2, MVD, RP3-393E18.1, C6orf136, DEFB4B, ARFGAP3, GREB1L, RP5-1055C14.6, TMEM200A, CYB5R3, SLC7A4, HSD17B1, CXCR5, PCIF1, ACTBP9, PF4,
ACE2, AVPI1, HSPE1P18, RPL15P20, TMEM97, RP11-762I7.5, H3P12, TMX4, GASK1B, RP11-85G20.1, RP11-615I16.1, UTS2, NKD2, SLC4A3, IL32, CTC-435M10.3, CXCL8, AC093107.7, RP11-378G13.2, RPL5P35, CSF2RBP1, PKIG, PLIN3, RP11-219I21.1, RP11-333A23.1
